Organism: Homo sapiens
Source: DSigDB
Evidence: kinase inhibitor profiling, Roche panel

Targets (4):
- CSF1R (colony stimulating factor 1 receptor): Ki 5.01187 nM
- KDR (kinase insert domain receptor): Ki 7.94328 nM
- FLT1 (fms related receptor tyrosine kinase 1): Ki 3.16228 nM
- FLT3 (fms related receptor tyrosine kinase 3): Ki 10.0 nM

Compound: Kinome_2193
